16007138-Table1a
Homo sapiens, Harmonizome dataset GeneSigDB Published Gene Signatures

Study: PMID:16007138
Link: http://genesigdb.org/genesigdb/signaturedetail.jsp?signatureId=16007138-Table1a
Set type: PubMedID
Association: gene-PubMedID associations by PubMedID of publication reporting gene signature
Measurement: association by data aggregation

Genes (12):
- CDCA5 (cell division cycle associated 5)
- OSGEP (O-sialoglycoprotein endopeptidase)
- TOP2A (DNA topoisomerase II alpha)
- KRT14 (keratin 14)
- SFN (stratifin)
- NECTIN1 (nectin cell adhesion molecule 1)
- KRT5 (keratin 5)
- DSC3 (desmocollin 3)
- SLC2A1 (solute carrier family 2 member 1)
- TPX2 (TPX2 microtubule nucleation factor)
- DSG3 (desmoglein 3)
- PSMA8 (proteasome 20S subunit alpha 8)
